AMELX
Homo sapiens, miEAA, miRTarBase mature

microRNAs (2):
hsa-miR-148a-3p, hsa-miR-320a-3p
